TGF-beta receptor signaling activates SMADs
Homo sapiens, Harmonizome dataset Reactome Pathways 2024

Link: https://reactome.org/PathwayBrowser/#/R-HSA-2173789
Set type: pathway
Association: protein-pathway associations from curated pathways
Measurement: association by literature curation

Genes (47):
- SMURF1 (SMAD specific E3 ubiquitin protein ligase 1)
- STUB1 (STIP1 homology and U-box containing protein 1)
- ITGB3 (integrin subunit beta 3)
- TGFB3 (transforming growth factor beta 3)
- ITGB5 (integrin subunit beta 5)
- ITGB1 (integrin subunit beta 1)
- NEDD8 (NEDD8 ubiquitin like modifier)
- ITGB6 (integrin subunit beta 6)
- PMEPA1 (prostate transmembrane protein, androgen induced 1)
- TGFBR3 (transforming growth factor beta receptor 3)
- SMAD3 (SMAD family member 3)
- UBB (ubiquitin B)
- CBL (Cbl proto-oncogene)
- UBA52 (ubiquitin A-52 residue ribosomal protein fusion product 1)
- XPO1 (exportin 1)
- SMURF2 (SMAD specific E3 ubiquitin protein ligase 2)
- LTBP4 (latent transforming growth factor beta binding protein 4)
- LTBP3 (latent transforming growth factor beta binding protein 3)
- PPP1CC (protein phosphatase 1 catalytic subunit gamma)
- ITGA8 (integrin subunit alpha 8)
- STRAP (serine/threonine kinase receptor associated protein)
- ITGAV (integrin subunit alpha V)
- NEDD4L (NEDD4 like E3 ubiquitin protein ligase)
- MTMR4 (myotubularin related protein 4)
- FURIN (furin, paired basic amino acid cleaving enzyme)
- PPP1CB (protein phosphatase 1 catalytic subunit beta)
- UBC (ubiquitin C)
- ZFYVE9 (zinc finger FYVE-type containing 9)
- USP25 (ubiquitin specific peptidase 25)
- UBE2M (ubiquitin conjugating enzyme E2 M)
- PPP1CA (protein phosphatase 1 catalytic subunit alpha)
- TGFBR2 (transforming growth factor beta receptor 2)
- ITGB8 (integrin subunit beta 8)
- TGFB1 (transforming growth factor beta 1)
- LTBP1 (latent transforming growth factor beta binding protein 1)
- TGFBR1 (transforming growth factor beta receptor 1)
- UCHL5 (ubiquitin C-terminal hydrolase L5)
- FKBP1A (FKBP prolyl isomerase 1A)
- FBN1 (fibrillin 1)
- SMAD4 (SMAD family member 4)
- RPS27A (ribosomal protein S27a)
- SMAD7 (SMAD family member 7)
- SMAD2 (SMAD family member 2)
- LTBP2 (latent transforming growth factor beta binding protein 2)
- TGFB2 (transforming growth factor beta 2)
- BAMBI (BMP and activin membrane bound inhibitor)
- PPP1R15A (protein phosphatase 1 regulatory subunit 15A)
